# Trehalase Deficiency

Organism: Homo sapiens
Source: Rat Genome Database disease ontology annotations
Evidence codes: EXP inferred from experiment; IAGP association of genotype and phenotype

Genes annotated directly (1):
- TREH (trehalase): EXP from CTD; IAGP from ClinVar; IAGP from OMIM; 1 more

Identifier: DOID:9001289
Synonyms: ALPHA, ALPHA-TREHALASE DEFICIENCY; Trehalose Intolerance; TREH-RELATED CONDITION
Parent terms: is a diarrhea; is a carbohydrate metabolic disorder
